dme-miR-iab-4-5p
Drosophila melanogaster, miRecords validated targets

Validated targets (1):
- Ubx (Ultrabithorax): PMID 16357215, 18172163
